# cataract 22 multiple types

Organism: Homo sapiens
Source: Rat Genome Database disease ontology annotations
Evidence codes: EXP inferred from experiment; IAGP association of genotype and phenotype

A cataract that has material basis in heterozygous or homozygous mutation in the beta-B3 crystallin gene (CRYBB3) on chromosome 22q11.

Genes annotated directly (1):
- CRYBB3 (crystallin beta B3): EXP from CTD; IAGP from ClinVar; IAGP from OMIM; 6 more

Identifier: DOID:0110268
Synonyms: Cataract, Congenital Nuclear, Autosomal Recessive 2; CATCN2; CRYBB3-RELATED DISORDER; CTRCT22
Parent terms: is a autosomal dominant disease; is a autosomal recessive disease; is a cataract; is a Hereditary Eye Diseases
